Organism: Homo sapiens
Source: ChEA3 tissue library, breast
Content: genes co-expressed with the factor in samples of this tissue

Co-expressed genes (300):
DNAJC22, SIDT1, KRTAP5-2, NKX2-8, CAMKMT, RP11-364B14.3, RP11-145A3.4, RP11-537I16.2, RP4-775D17.1, KRT18P29, HMGA1P7, CTD-3051L14.13, CTD-2183H9.7, RP3-358H7.1, CT47A1, OR2T1, IGHV3-57, IFIT1P1, IGKV1OR2-3, RP11-726G23.11, HAUS1P3, TUBBP8, RP11-272J7.6, AC006499.4, RP3-468B3.4,
AC018880.1, ECEL1P1, SNAI1P1, RP11-586K12.5, CSH1, NANOS2, GAPDHP49, MAGEA7P, CRYGC, OR51A9P, MTCO2P31, RP4-659I19.1, OR51C4P, RP11-282M16.1, FAM166AP9, CSH2, HMHB1, RP11-1315F8.2, OR51A6P, DPP3P1, RP11-1223D19.5, ZYG11AP1, RP11-745K9.2, AC092570.3, AC006499.5,
APOL5, RP11-485B17.9, RP11-615J4.4, CTD-2224J9.7, ARF4P3, CTB-60E11.12, KRT18P15, TRAV22, BPIFC, MAGEB3, OR4F21, AC006509.4, PGBDF, AQP7P3, RPL35P9, RP11-944L7.6, SERPINA13P, RP11-326I11.1, CCND2P1, CDX1, PSAPL1, SKOR1, TMEFF2, SMARCE1P2, AC009948.7,
RP11-231P20.6, ZNF169, RANP7, AC009303.3, STK31, CCDC42, RP11-195F19.5, TOR2A, RP11-63P12.2, ST13P6, FAM231C, RP11-192I24.1, RP11-72M10.5, CELP, TBC1D30, UNC119, RP13-565O16.2, RP11-1006G14.5, CH17-53B9.4, CTD-2299I21.1, RP11-14J7.7, AVP, RP3-431A14.4, DRD5P1, TMA16,
WDR95P, RPL14P5, OR4K4P, CPA1, BTF3L4P1, EPN3, RP11-549A6.1, TGFBR3L, RP11-374I15.1, CLDN24, FAM166AP2, ZNF534, DRD5, VN1R7P, RP11-690I21.1, WFDC5, RABAC1, THAP2, AKAP1, SERPINA9, OR52J2P, RP11-598D12.4, BTF3L4P4, FCHO1, CTD-2008P7.6,
TERF1P3, AKNAD1, CYP2C61P, RP11-460B17.1, TVP23BP1, OTUD7A, TBC1D3P2, AC019178.2, MEF2AP1, IGLV3-29, RP11-323K10.1, PRDX3P2, PEX12, OR10G7, POM121L8P, NAA16, AQP7P4, RP11-424E7.3, FERRY3, RP11-157E21.2, FKBP3, NHLH2, RP11-864N7.1, SETP21, PLA2G2C,
PRR23D1, GOLGA8T, DIPK1C, RP11-244F12.1, DYNLL1P4, DTD2, PRR23D2, OR5K1, GNPATP, CTC-463N11.1, GPR32P1, ANKRD62, PPIAP10, POM121L1P, CRP, AC007016.3, OR5P4P, GNPNAT1, RP11-244E17.1, IPMKP1, RP11-529I21.2, BRS3, AC009477.7, AC013467.1, TRIM53BP,
RP11-421N10.1, FAM90A13, MTX2, JPT2, SULT1A4, CDC50B, ELK2AP, FOXA1, CNGA4, OR4A8, KRT84, PLK5, EIF2AK1, TPD52L1, RPS17P15, VPS37C, CLUHP4, HOXC11, HNRNPA1P43, LEO1, TMEM183A, OPALIN, GPR160, RHO, ELK2BP,
HPCAL4, SRP54, PRORP, RP11-266L9.3, RP11-454P7.3, EEF1GP4, HMGB3P10, VPS72, UQCRC2, TRBV4-2, NAA30, GRHL2, SLC9C2, OXT, EPCAM, RMI2, MAP7, FTLP12, LRRTM3, C10orf71, TH, GPHRB, CIAO2A, AC004066.2, FAM86JP,
SNRPE, PUDPP2, FANCF, MDH2, GSPT1, PSMA6, CHRNA5, HMGN1, RP11-73B8.1, ELL3, HSPA8P20, RP11-423H2.1, MAL2, KCNK17, ARFGEF3, MCCD1P1, RP11-410L14.1, DARS2, GML, RP11-567G24.1, HOXC13, GOLGA5, ANGPTL5, ELOCP18, RP11-386I14.2,
BMP7, MRPS21, TATDN1, VAPB, PCCB, TRBV6-3, OR10G4, TDRD1, PEX7, OR4D11, RAB1C, RP5-905H7.7, OSM, ENSA, PMM2, RUMY4, ERI2, AANAT, RP11-320N7.1, RPL41, SLC2A6, SSX5, TSFM, AP000647.3, GGCT,
DLG3, MYO5C, DHTKD1, RTN4RL1, UBL3, BRI3BP, ZDHHC23, AWAT2, EMP2, ALK, ESRP1, LRRC1, PPA2, TRBV6-2, AC006033.22, DAP3, ABHD17C, DHH, RPL23AP87, PAPOLA, RP11-708J19.3, U66059.29, MMP21, THOC7, RP1-19N1.1

Transcription factor: PAX9 (paired box 9)
